Relations of Homo sapiens PAFAH2 in curated interaction databases, through Pathway Commons

PAFAH2 interacts with AGTRAP (BioGRID) [PMID 33961781]; ALDH2 (BioGRID) [PMID 31536960]; CTU2 (BioGRID) [PMID 33961781]; DIABLO (BioGRID) [PMID 31536960]; FH (BioGRID) [PMID 31536960]; GRPEL1 (BioGRID) [PMID 31536960]; HES4 (BioGRID) [PMID 33961781]; HNF1A (BIND) [PMID 14988562]; HNF4A (BIND) [PMID 14988562]; IARS2 (BioGRID) [PMID 31536960]; KIF3A (BioGRID) [PMID 33961781]; MRPL51 (BioGRID) [PMID 33961781]; PFDN4 (BioGRID) [PMID 31536960]; SSBP1 (BioGRID) [PMID 31536960]; TAF1 (BIND) [PMID 12808131]; TRIM67 (BioGRID) [PMID 36215168]; UBA1 (BioGRID) [PMID 31536960]; USP28 (BioGRID) [PMID 33961781]; YWHAE (BioGRID) [PMID 31536960].